# 473 min post first-cleavage Ce

Organism: Caenorhabditis elegans
Source: WormBase development annotations

The time period encompassing the 473rd minute post first cleavage at 20 Centigrade with respect to Sulston's lineage tree.

Genes expressed at this stage: WBPaper00040986 (56):
alr-1, ama-1, attf-4, C25D7.10, C50F7.5, cdc-5L, ceh-16, ceh-21, ceh-41, ceh-43, ceh-6, cep-1, cnd-1, dhhc-10, die-1, dsl-1, egl-27, egl-5, elt-1, elt-6, eor-1, F21D5.9, fkh-4, gadr-1, ges-1,
glp-1, lin-26, lin-39, lsy-27, mab-5, madf-10, mnm-2, moe-3, myrf-2, nfyb-1, nhr-171, nhr-23, nhr-25, nhr-49, nhr-68, nhr-69, pal-1, pgp-3, pha-4, R144.3, rad-54.L2, rbm-26, saeg-2, sdz-28, sup-37,
swsn-7, tbx-8, tps-2, ttx-3, unc-130, zip-8

Identifier: WBls:0000584
Parent terms: is a occurrent; is a C. elegans life stage occurring during 2-fold embryo; part of 2-fold embryo Ce
